TAF1_MCF-7_hg19_1 (part 2 of 2)
Homo sapiens, Harmonizome dataset ENCODE Transcription Factor Binding Site Profiles

Set type: transcription factor binding site profile
Association: gene-transcription factor binding site profile associations by binding of transcription factor near transcription start site of gene in cell line
Measurement: transcription factor DNA-binding by ChIP-seq

Genes, continued:
MTERF3, MTERF4, MTF2, MTFMT, MTG2, MTHFD2, MTHFS, MTIF3, MTM1, MTMR10, MTO1, MTR, MTRES1, MTREX, MTX3, MUS81, MUTYH, MXD1, MYB, MYBBP1A, MYBL1, MYC, MYH7B, MYH9, MYL12B,
MYL6, MYLIP, MYLK-AS1, MYO19, MYO1E, MYO5A, MYO5C, MYO6, MYO9B, MYSM1, MZT2A, N4BP3, NAA16, NAA30, NAA35, NAA38, NAB2, NABP1, NACA, NACC1, NALF2, NAMPT, NANS, NAP1L1, NARF,
NAT10, NCAPD2, NCAPG2, NCAPH, NCAPH2, NCBP1, NCBP2, NCK1, NCOA5, NCOR1, NCSTN, NDEL1, NDRG1, NDST2, NDUFA1, NDUFA10, NDUFA12, NDUFA13, NDUFA3, NDUFA6, NDUFA7, NDUFA9, NDUFAB1, NDUFAF1, NDUFAF3,
NDUFAF7, NDUFB1, NDUFB9, NDUFC2, NDUFC2-KCTD14, NDUFS3, NDUFS6, NDUFV2, NDUFV3, NEAT1, NEBL, NECTIN1, NEK4, NEK7, NELFA, NELFCD, NEU3, NEURL2, NF1, NFAT5, NFATC2IP, NFE2L1, NFE2L2, NFKBIA, NFKBIE,
NFS1, NFU1, NFX1, NFYA, NFYB, NGRN, NHERF1, NHLRC3, NHP2, NIP7, NIPA2, NIPBL, NIPSNAP1, NIPSNAP3A, NIT1, NKIRAS1, NKIRAS2, NMD3, NME3, NMNAT1, NMRAL1, NMT1, NMT2, NOA1, NOB1,
NOCT, NOL10, NOL11, NOL7, NOL8, NOM1, NOP16, NOP56, NOSIP, NOTCH1, NOXA1, NPC1, NPDC1, NPLOC4, NPM1, NPNT, NQO1, NR2C2, NR3C2, NR4A2, NRBP1, NRCAM, NRDC, NRF1, NRIP1,
NSA2, NSD2, NSFL1C, NSL1, NSMAF, NSMCE4A, NSRP1, NSUN2, NSUN4, NSUN5, NSUN7, NT5C, NT5DC1, NT5DC3, NTMT1, NUCKS1, NUCLEOLIN, NUDT1, NUDT15, NUDT16, NUDT16L1, NUDT21, NUDT9, NUFIP2, NUP133,
NUP155, NUP160, NUP188, NUP54, NUP58, NUP62, NUP85, NUP88, NUS1, NVL, NXF1, NXNL2, OARD1, OAT, OAZ1, OAZ3, OBI1, ODR4, OGA, OGFOD1, OGFOD2, OGG1, OGT, OLA1, ORAI1,
ORC2, ORC3, ORC5, ORMDL1, OSBPL8, OSCAR, OSER1, OSGIN2, OSR2, OTUB1, OTUD6B, OTULIN, OVOL1, OXA1L, OXCT1, OXLD1, P3H1, P4HA1, P4HA2, PA2G4, PAAF1, PABIR1, PABPC1, PABPC4, PACSIN2,
PAGR1, PAIP1, PAK2, PAK4, PALS1, PANK1, PAPOLA, PAPOLG, PAPSS1, PARK7, PASK, PATZ1, PAWR, PAXBP1, PAXBP1-AS1, PAXIP1, PBLD, PCBD2, PCBP1, PCBP1-AS1, PCCB, PCDH19, PCED1A, PCF11, PCGF2,
PCIF1, PCK2, PCLO, PCM1, PCMT1, PCMTD1, PCMTD2, PCNA-AS1, PCNP, PCNT, PCNX1, PCNX3, PCNX4, PCYOX1, PCYT1A, PDAP1, PDCD10, PDCD2, PDCD6, PDCD7, PDE8A, PDF, PDGFA, PDGFB, PDHX,
PDIA6, PDIK1L, PDK3, PDLIM5, PDLIM7, PDS5B, PDSS2, PDXK, PEBP1, PEDS1, PEDS1-UBE2V1, PELP1, PERP, PET117, PEX1, PEX11B, PEX13, PEX14, PEX26, PEX39, PFDN2, PFDN5, PFKM, PFN1, PGAM5,
PGBD4, PGD, PGM2, PGRMC1, PGS1, PHC3, PHF14, PHF21A, PHF23, PHF5A, PHIP, PHKB, PHKG2, PHLDA1, PHLDA2, PHLDA3, PHRF1, PHYKPL, PIAS1, PIAS4, PIERCE1, PIGB, PIGF, PIGG, PIGL,
PIGO, PIGP, PIGS, PIGT, PIGU, PIGW, PIGY, PIH1D1, PIK3R1, PIK3R3, PIM2, PIM3, PIP4P2, PITPNA, PITPNB, PITRM1, PKM, PKN2, PKP4, PLAA, PLAG1, PLAGL2, PLEKHA8P1, PLEKHG3, PLEKHM3,
PLK2, PLOD2, PLPBP, PLPP3, PLSCR1, PMAIP1, PMEPA1, PMF1, PMF1-BGLAP, PMPCA, PMS1, PMS2P4, PNMA1, PNN, PNP, PNRC1, PNRC2, PODNL1, POF1B, POFUT1, POFUT4, POGK, POLA2, POLDIP2, POLE,
POLG, POLH, POLM, POLQ, POLR1A, POLR1D, POLR1E, POLR1G, POLR2A, POLR2B, POLR2C, POLR2G, POLR2H, POLR2L, POLR2M, POLR3B, POLR3C, POLR3D, POLR3G, POMP, POP1, POR, POU2F1, PPA1, PPA2,
PPCS, PPDPF, PPFIA1, PPIA, PPIC, PPID, PPL, PPM1B, PPM1G, PPM1L, PPP1CA, PPP1CB, PPP1CC, PPP1R12A, PPP1R12B, PPP1R13B, PPP1R13L, PPP1R15B, PPP1R2, PPP1R21, PPP1R37, PPP1R7, PPP1R8, PPP2CA, PPP2R1A,
PPP2R5A, PPP2R5D, PPP2R5E, PPP3CA, PPP3CA-DT, PPP4R1L, PPP4R3A, PPP4R3B, PPP6R1, PPT1, PPWD1, PRADC1, PRDM15, PRDX1, PRDX3, PRDX6, PRELID1, PRH1-PRR4, PRIMPOL, PRKAA1, PRKAB1, PRKAB2, PRKAG1, PRKAR1B, PRKDC,
PRMT2, PRMT2IP, PRMT6, PRMT7, PRORSD1P, PROSER1, PRP4K, PRPF18, PRPF3, PRPF38B, PRPF40A, PRPF8, PRPSAP1, PRR12, PRR13, PRR14L, PRR15L, PRRG2, PRSS23, PRXL2A, PSD, PSMA2, PSMA7, PSMB4, PSMB6,
PSMC1, PSMC3, PSMC6, PSMD2, PSMD3, PSMD4, PSMD5, PSMD7, PSMD8, PSMD9, PSME2, PSME4, PSMG1, PSMG3, PSPC1, PSPH, PSRC1, PTAR1, PTBP3, PTCD2, PTCD3, PTDSS1, PTEN, PTGER4, PTGES2,
PTGES3, PTGR2, PTMA, PTP4A1, PTPA, PTPDC1, PTPMT1, PTPN11, PTPN13, PTPN18, PTPN4, PTPRK, PUF60, PUM1, PURA, PURB, PUS10, PUS7, PWP1, PWWP2A, PXMP2, PYCR2, PYGB, PYGO2, PYM1,
PYROXD2, QARS, QPCTL, QRICH1, QRSL1, QSOX1, RAB10, RAB11A, RAB11FIP1, RAB11FIP2, RAB11FIP3, RAB14, RAB18, RAB22A, RAB24, RAB27B, RAB28, RAB34, RAB3GAP1, RAB5IF, RAB8A, RABEP1, RABGAP1, RABGEF1, RABGGTB,
RABL6, RACK1, RAD1, RAD23A, RAD23B, RAD9A, RAF1, RALA, RAMAC, RAN, RANBP1, RANBP10, RANBP17, RANBP2, RANBP3, RAP1GDS1, RAP2B, RAP2C, RAPGEF6, RARS2, RASA1, RASEF, RASL11B, RB1CC1, RBBP6,
RBBP7, RBBP8, RBL1, RBM12, RBM14, RBM14-RBM4, RBM15, RBM22, RBM25, RBM28, RBM3, RBM33, RBM34, RBM39, RBM48, RBM5, RBMX, RBSN, RBX1, RCC1, RCC1L, RCE1, RCL1, RCN2, RCOR1,
RDH10, REEP5, RELT, REPS1, RER1, RERE, RETREG2, RETSAT, REV3L, REX1BD, REXO4, RFC2, RFC3, RFX3, RFXANK, RGL2, RGS16, RHBDD1, RHBDD3, RHOA, RHOB, RHOBTB3, RIC1, RICTOR, RIDA,
RINT1, RIOK1, RIOX1, RIPK2, RITA1, RLF, RMC1, RMI1, RMND1, RMND5B, RMP64, RNASEH2C, RND1, RND3, RNF103, RNF11, RNF113A, RNF115, RNF135, RNF141, RNF144B, RNF146, RNF149, RNF151, RNF168,
RNF169, RNF19A, RNF216, RNF31, RNF34, RNF4, RNF40, RNF41, RNF6, RNF7, RNPS1, RO60, ROCK1, ROMO1, RP2, RPAIN, RPAP1, RPAP2, RPF2, RPIA, RPL10, RPL10A, RPL11, RPL12, RPL13,
RPL13A, RPL13AP5, RPL14, RPL15, RPL17, RPL17-C18orf32, RPL18, RPL19, RPL21, RPL21P28, RPL22, RPL22L1, RPL23, RPL23A, RPL24, RPL26, RPL26L1, RPL27, RPL27A, RPL28, RPL29, RPL3, RPL30, RPL31, RPL35,
RPL36, RPL36A, RPL36A-HNRNPH2, RPL36AL, RPL37, RPL37A, RPL38, RPL39, RPL4, RPL41, RPL5, RPL6, RPL7, RPL7A, RPL7L1, RPL8, RPL9, RPLP0, RPLP1, RPN1, RPP25L, RPP30, RPP38, RPP38-DT, RPP40,
RPRD1B, RPRD2, RPS10, RPS10-NUDT3, RPS11, RPS12, RPS13, RPS14, RPS15, RPS15A, RPS16, RPS17, RPS19, RPS2, RPS21, RPS23, RPS24, RPS25, RPS26, RPS27L, RPS28, RPS29, RPS3, RPS3A, RPS4X,
RPS5, RPS6, RPS7, RPS8, RPS9, RPSA, RPTOR, RPUSD4, RRAGA, RRAS, RRN3, RRP15, RRP36, RRP8, RSAD1, RSBN1, RSBN1L, RSF1, RSL1D1, RSRC2, RSRP1, RTF1, RTL10, RTN3, RTN4,
RTN4IP1, RTTN, RUFY1, RUSF1, RUVBL2, RXRA, RXYLT1, RYK, S100A1, S100A11, S100A13, S100PBP, S1PR3, SACK1B, SACK1D, SACM1L, SAFB, SAFB2, SAMD4B, SAP130, SAP18, SAP30L, SAR1A, SAR1B, SARAF,
SART1, SAT1, SBNO2, SC5D, SCAF1, SCAF8, SCAMP1, SCAND1, SCARNA2, SCCPDH, SCD, SCFD1, SCLY, SCO1, SCRN1, SCYL1, SDC4, SDCBP, SDF4, SDHAF2, SDHC, SEC11A, SEC13, SEC16A, SEC22A,
SEC23B, SEC24B, SEC24B-AS1, SEC24C, SEC31A, SEC61A1, SEC61B, SEC61G, SEC62, SEC63, SECISBP2, SELENOF, SELENOT, SELENOW, SEMA3C, SEMA3G, SEMA4C, SENP1, SENP3, SENP3-EIF4A1, SENP6, SENP7, SEPTIN11, SEPTIN2, SEPTIN7,
SEPTIN9, SERINC5, SERP1, SERPINH1, SERPINI1, SERTAD1, SERTAD3, SESN1, SESN2, SETD1B, SETD3, SETD5, SETD7, SETD9, SETDB2, SETX, SF1, SF3A3, SF3B1, SF3B2, SF3B3, SF3B4, SF3B5, SFN, SFPQ,
SFR1, SFSWAP, SFT2D1, SFT2D3, SFXN1, SFXN2, SFXN5, SGMS1, SGO1, SGSM2, SH3RF1, SH3YL1, SHISA2, SHPK, SHTN1, SIAH2, SIK1, SIKE1, SIPA1L3, SIRAL1, SIRT1, SIRT5, SIVA1, SIX4, SKA3,
SKAP2, SKI, SKIC8, SKP1, SLAIN2, SLC10A3, SLC12A2, SLC15A4, SLC19A2, SLC1A5, SLC20A1, SLC22A4, SLC22A5, SLC25A14, SLC25A16, SLC25A21, SLC25A28, SLC25A29, SLC25A3, SLC25A30, SLC25A37, SLC25A38, SLC25A39, SLC25A4, SLC25A40,
SLC27A3, SLC2A1, SLC2A8, SLC30A1, SLC30A5, SLC30A6, SLC31A1, SLC33A1, SLC35A1, SLC35A3, SLC35C1, SLC35E1, SLC35F5, SLC35G1, SLC38A1, SLC38A10, SLC38A2, SLC38A6, SLC39A1, SLC39A10, SLC39A13, SLC39A6, SLC39A9, SLC3A2, SLC43A2,
SLC44A1, SLC4A1AP, SLC50A1, SLC52A2, SLC5A3, SLC5A6, SLC61A1, SLC66A1, SLC66A3, SLC6A14, SLC71A1, SLC7A2, SLC7A6OS, SLC9A1, SLC9A3-OT1, SLCO4A1, SLF1, SLF2, SLIRP, SLMAP, SLTM, SLX4IP, SLX9, SMAD3, SMAD6,
SMAD7, SMARCA4, SMARCD1, SMARCD2, SMCR8, SMDT1, SMG5, SMG6, SMG8, SMG9, SMIM14, SMIM15, SMTN, SMURF2, SMYD5, SNAPC3, SNAPC4, SND1, SNHG1, SNHG11, SNHG12, SNHG15, SNHG29, SNHG3, SNHG32,
SNHG5, SNHG6, SNHG7, SNHG8, SNHG9, SNORA13, SNORA14B, SNORA16A, SNORA17A, SNORA17B, SNORA21, SNORA24, SNORA26, SNORA3A, SNORA44, SNORA48, SNORA50C, SNORA57, SNORA6, SNORA61, SNORA64, SNORA70, SNORA71D, SNORA71E, SNORA78,
SNORA84, SNORA9, SNORD101, SNORD104, SNORD110, SNORD12B, SNORD12C, SNORD15A, SNORD18A, SNORD1C, SNORD2, SNORD24, SNORD25, SNORD26, SNORD27, SNORD28, SNORD29, SNORD35B, SNORD36B, SNORD42B, SNORD43, SNORD45A, SNORD45C, SNORD46, SNORD48,
SNORD49A, SNORD49B, SNORD50A, SNORD50B, SNORD55, SNORD58A, SNORD58B, SNORD59A, SNORD60, SNORD61, SNORD68, SNORD74, SNORD75, SNORD76, SNORD77, SNORD95, SNORD96A, SNRNP200, SNRNP27, SNRNP35, SNRNP48, SNRNP70, SNRPB, SNRPD1, SNRPD2,
SNRPE, SNRPG, SNX1, SNX13, SNX17, SNX18, SNX29, SNX5, SOCS1, SOCS2, SOCS5, SON, SOS1, SOS2, SOX13, SOX4, SP3, SPAG7, SPATA13, SPATA33, SPATS2, SPEN, SPEN-AS1, SPG11, SPHK2,
SPICE1, SPIDR, SPIN2B, SPIN3, SPIN4, SPINT1, SPOPL, SPOUT1, SPR, SPRED2, SPRTN, SPRYD4, SPTAN1, SPTLC1, SPTLC2, SPTSSA, SPTSSB, SPTY2D1, SQSTM1, SRA1, SRCAP, SRD5A1, SREBF1, SREK1, SRP68,
SRP72, SRP9, SRR, SRRT, SRSF10, SRSF2, SRSF3, SRSF4, SRSF5, SRSF6, SRSF7, SRSF9, SS18, SS18L1, SSBP2, SSNA1, ST20, ST20-AS1, ST20-MTHFS, ST3GAL1, ST6GALNAC2, ST7L, ST8SIA4, STAG1, STAG2,
STAG3L4, STAM2, STARD5, STARD7, STAT1, STBD1, STC1, STC2, STIM2, STIP1, STK11, STK17A, STK17B, STK35, STKLD1, STMN1, STMP1, STOML2, STRADA, STRADB, STRIP1, STRN3, STT3A, STT3B, STX10,
STX12, STX17, STX18, STX6, STYX, STYXL1, SUB1, SUCLG2, SUGCT, SUGP1, SUGT1, SUGT1P3, SUMF1, SUMO2, SUPT16H, SUPT5H, SUPT7L, SURF4, SUV39H2, SYAP1, SYDE2, SYF2, SYMPK, SYNCRIP, SYNE2,
SYNJ1, SYNPO2, SYPL1, SYTL2, SYVN1, TAB1, TAB3, TACSTD2, TAF10, TAF12, TAF13, TAF15, TAF2, TAF3, TAF4, TAF5, TAF6, TAF7, TAF8, TAF9B, TAFAZZIN, TAGLN2, TALDO1, TAMM41, TANC1,
TANGO6, TAOK1, TAOK3, TAPBPL, TARDBP, TARS2, TARS3, TASOR, TATDN1, TATDN2, TATDN3, TAX1BP1, TAX1BP3, TBC1D12, TBC1D14, TBC1D2, TBC1D7, TBC1D8, TBC1D9, TBCC, TBL2, TBX3, TCAF1, TCEA1, TCEAL4,
TCERG1, TCF12, TCP1, TCTA, TCTN1, TDG, TDP1, TEAD1, TEFM, TEN1, TEN1-CDK3, TENT4A, TENT5C, TERC, TERF2IP, TESK2, TET2, TFAP2C, TFAP4, TFB2M, TFRC, TGOLN2, TGS1, THAP2, THAP5,
THAP7, THAP7-AS1, THBD, THBS1, THEM4, THEM6, THNSL1, THOC1, THOC5, THSD1P1, TIA1, TIAL1, TIGAR, TIGD1, TIGD2, TIGD5, TIGD6, TIMM17A, TIMM22, TIMM29, TIMM44, TIMM50, TIMMDC1, TIMP3, TIPARP,
TIPARP-AS1, TIPIN, TJAP1, TJP2, TK1, TKFC, TKT, TLE3, TLNRD1, TM2D1, TM2D3, TM7SF2, TMA16, TMA7, TMBIM4, TMBIM6, TMCC1, TMED2, TMED3, TMED4, TMED7, TMED7-TICAM2, TMED9, TMEM101, TMEM106B,
TMEM109, TMEM11, TMEM116, TMEM117, TMEM126A, TMEM128, TMEM131, TMEM134, TMEM135, TMEM138, TMEM141, TMEM14B, TMEM14C, TMEM165, TMEM179B, TMEM185A, TMEM187, TMEM192, TMEM198B, TMEM223, TMEM238, TMEM256, TMEM256-PLSCR3, TMEM258, TMEM260,
TMEM35B, TMEM39A, TMEM41A, TMEM50B, TMEM63A, TMEM64, TMEM68, TMEM70, TMEM79, TMEM80, TMEM87B, TMEM94, TMEM97, TMPO, TMSB10, TMSB4X, TMTC2, TMUB2, TNFAIP8, TNFRSF12A, TNK1, TNPO1, TNPO3, TNRC18, TOB1,
TOB2, TOE1, TOMM20, TOMM22, TOMM5, TOMM6, TOMM7, TOP1, TOP2B, TOP3A, TOP6BL, TOPORS, TOR1A, TOR3A, TP53, TP53BP2, TP53RK, TP53TG1, TPBG, TPCN1, TPD52L1, TPD52L2, TPI1, TPI1P2, TPK1,
TPM1, TPMT, TPP2, TPR, TPRA1, TPRN, TPST1, TPT1, TRA2A, TRA2B, TRADD, TRAF2, TRAF3IP2-AS1, TRAF6, TRAF7, TRAFD1, TRAK2, TRAPPC10, TRAPPC12, TRAPPC14, TRAPPC2L, TRAPPC4, TRAPPC6B, TRAPPC8, TRAPPC9,
TRERF1, TRIB1, TRIM25, TRIM33, TRIM4, TRIM41, TRIM52, TRIM65, TRIO, TRIP11, TRIP12, TRIP4, TRIR, TRIT1, TRMT1, TRMT10C, TRMT11, TRMT2A, TRMT5, TRMT61A, TRPM4, TRPM7, TRUB1, TRUB2, TSC1,
TSC22D2, TSEN15, TSEN2, TSFM, TSG101, TSLIG3B, TSNARE1, TSNAXIP1, TSPAN4, TSPYL1, TSPYL2, TSPYL5, TSR1, TSSK6, TSTD2, TTC13, TTC17, TTC19, TTC21A, TTC23, TTC28-AS1, TTC3, TTC31, TTC32, TTC4,
TTC9C, TTI1, TTLL5, TTPAL, TUBA1A, TUBA1B, TUBA1C, TUBB3, TUBB4B, TUBGCP3, TUBGCP4, TUBGCP5, TUFT1, TUSC1, TUT7, TXLNG, TXN, TXN2, TXNDC11, TXNDC15, TXNDC16, TXNDC17, TXNL1, TXNRD2, TYSND1,
TYW5, U2SURP, UACA, UBA3, UBA52, UBAC2, UBAC2-AS1, UBALD1, UBAP1, UBAP2, UBB, UBC, UBE2A, UBE2B, UBE2D2, UBE2E1, UBE2G1, UBE2H, UBE2J1, UBE2J2, UBE2L3, UBE2M, UBE2N, UBE2Q2, UBE2R2,
UBE2S, UBE2T, UBE2V2, UBE2W, UBE2Z, UBE3A, UBE3B, UBIAD1, UBL3, UBL5, UBL7, UBN1, UBN2, UBQLN1, UBR2, UBR3, UBR4, UBR5, UBR7, UBTD1, UBTF, UCHL5, UCK2, UCP2, UFC1,
UFL1, UGCG, UGDH, UGGT1, UGP2, UHMK1, UHRF1, UIMC1, ULK1, ULK3, UMPS, UNC13B, UNC45A, UNC50, UNC79, UPF3A, UQCC3, UQCC6, UQCR10, UQCRB, UQCRH, URM1, USE1, USF1, USP1,
USP15, USP20, USP21, USP22, USP24, USP3, USP36, USP38, USP40, USP42, USP47, USP53, USP6NL, USP7, USPL1, UTP11, UTP15, VAMP1, VAMP4, VAPA, VAV2, VBP1, VCL, VCPKMT, VDAC2,
VEGFA, VGF, VGLL4, VMA12, VPS13B, VPS16, VPS25, VPS26A, VPS26C, VPS28, VPS33A, VPS37A, VPS72, VRK2, VSIG10, WAC, WAPL, WARS1, WARS2, WASF2, WASHC4, WASL, WBP4, WDFY3, WDFY3-AS2,
WDPCP, WDR1, WDR20, WDR25, WDR33, WDR37, WDR4, WDR43, WDR45B, WDR47, WDR48, WDR5, WDR53, WDR55, WDR87, WDR91, WEE1, WHAMM, WHRN, WNK1, WRAP53, WSB1, WTAP, XBP1, XKR9,
XPC, XPO1, XPO4, XPO5, XPOT, XPR1, XRCC5, XRN2, XTBD1, YARS1, YBEY, YBX1, YIPF2, YIPF6, YKT6, YLPM1, YME1L1, YRDC, YTHDC1, YTHDC2, YTHDF2, YTHDF3, YWHAE, YWHAG, YWHAQ,
YWHAZ, YY1, YY1AP1, ZBED11, ZBED5, ZBTB1, ZBTB11, ZBTB2, ZBTB25, ZBTB26, ZBTB37, ZBTB4, ZBTB42, ZBTB45, ZBTB49, ZC2HC1A, ZC3H10, ZC3H15, ZC3H4, ZC3H6, ZC3H7A, ZC3H7B, ZC3HAV1, ZC3HC1, ZCCHC10,
ZCCHC2, ZCCHC3, ZCWPW1, ZDHHC17, ZDHHC4, ZDHHC7, ZFAND1, ZFAND2B, ZFAND3, ZFAND5, ZFAND6, ZFAS1, ZFAT, ZFC3H1, ZFP1, ZFP36, ZFP36L1, ZFP36L2, ZFP41, ZFP62, ZFP64, ZFYVE16, ZFYVE19, ZGPAT, ZHX1,
ZHX1-C8orf76, ZKSCAN1, ZKSCAN2, ZMAT2, ZMAT4, ZMAT5, ZMIZ1, ZMPSTE24, ZMYM1, ZMYM2, ZMYM5, ZMYND12, ZNF143, ZNF148, ZNF160, ZNF174, ZNF18, ZNF180, ZNF2, ZNF200, ZNF23, ZNF248, ZNF250, ZNF251, ZNF252P,
ZNF252P-AS1, ZNF253, ZNF263, ZNF267, ZNF280C, ZNF280D, ZNF282, ZNF292, ZNF34, ZNF341, ZNF346, ZNF362, ZNF397, ZNF398, ZNF408, ZNF410, ZNF414, ZNF425, ZNF436, ZNF436-AS1, ZNF440, ZNF48, ZNF517, ZNF518A, ZNF524,
ZNF544, ZNF561, ZNF564, ZNF572, ZNF574, ZNF594, ZNF606, ZNF621, ZNF623, ZNF627, ZNF629, ZNF646, ZNF668, ZNF669, ZNF670, ZNF670-ZNF695, ZNF672, ZNF689, ZNF692, ZNF696, ZNF697, ZNF70, ZNF700, ZNF703, ZNF706,
ZNF708, ZNF714, ZNF721, ZNF747, ZNF766, ZNF767P, ZNF770, ZNF775, ZNF777, ZNF778, ZNF784, ZNF785, ZNF786, ZNF799, ZNF8, ZNF800, ZNF830, ZNF837, ZNF91, ZNF92, ZNFX1, ZNHIT2, ZRSR2, ZSCAN29, ZSCAN32,
ZSCAN9, ZSWIM3, ZSWIM6, ZSWIM7, ZWILCH, ZWINT, ZXDC, ZZEF1, ZZZ3
